microRNA set: ZCCHC24
Species: Homo sapiens
Database: miEAA, miRTarBase mature

microRNAs (47):
hsa-miR-1224-3p, hsa-miR-1233-3p, hsa-miR-124-3p, hsa-miR-1260a, hsa-miR-1260b, hsa-miR-1273h-5p, hsa-miR-1301-3p, hsa-miR-149-3p, hsa-miR-150-5p, hsa-miR-188-3p, hsa-miR-204-5p, hsa-miR-211-5p, hsa-miR-2116-3p, hsa-miR-29a-5p, hsa-miR-30b-3p, hsa-miR-3156-3p, hsa-miR-3192-5p, hsa-miR-335-3p, hsa-miR-335-5p, hsa-miR-346, hsa-miR-3689a-3p, hsa-miR-3689b-3p, hsa-miR-3689c, hsa-miR-3920, hsa-miR-3936,
hsa-miR-3938, hsa-miR-4290, hsa-miR-4446-5p, hsa-miR-4687-5p, hsa-miR-4713-5p, hsa-miR-4728-5p, hsa-miR-4755-5p, hsa-miR-5006-3p, hsa-miR-532-3p, hsa-miR-623, hsa-miR-629-3p, hsa-miR-6765-3p, hsa-miR-6779-5p, hsa-miR-6780a-5p, hsa-miR-6785-5p, hsa-miR-6799-5p, hsa-miR-6832-3p, hsa-miR-6867-3p, hsa-miR-6883-5p, hsa-miR-7106-5p, hsa-miR-744-5p, hsa-miR-7851-3p
